Organism: Homo sapiens
Source: MSigDB 2026.2.Hs, KEGG MEDICUS pathways

Members (5):
FCGR1A, RUNX1, ITGAM, SPI1, CD14

Gene set: KEGG_MEDICUS_VARIANT_AML1_ETO_FUSION_TO_PU_1_MEDIATED_TRANSCRIPTION
Pathway Definition from KEGG: AML1-ETO -| SPI1 => (CD14,ITGAM,FCGR1A). AML1-ETO fusion to PU.1-mediated transcription. Pathway ID: N00112. Pathway type: Variant. Pathway class: nt06275 Acute myeloid leukemia.
Exact source: N00112
